# CONANTOKIN G

Organism: Homo sapiens
Source: Probes & Drugs

Targets (4):
- GRIN2A (glutamate ionotropic receptor NMDA type subunit 2A): antagonist
- GRIN2B (glutamate ionotropic receptor NMDA type subunit 2B): antagonist; cellular pActivity 7.0
- GRIN2C (glutamate ionotropic receptor NMDA type subunit 2C): antagonist; cellular pActivity 6.0
- GRIN2D (glutamate ionotropic receptor NMDA type subunit 2D): antagonist; cellular pActivity 6.0
